Organism: Homo sapiens
Source: Enrichr library PFOCR Pathways 2023
Set type: genes read from a pathway figure of a published paper
Resource: https://pfocr.wikipathways.org/

Genes (45):
AKP3, ALPI, ALPL, CASP10, CASP7, CASP8, CSF1, CSF2, CX3CL1, CXCL1, CXCL10, CXCL2, CXCL3, EDN1, FADD, FAS, FOS, ICAM1, IL15, IL18R1, IL6, ITCH, JAG1, JUN, JUNB,
LIF, LTA, MLKL, MMP14, MMP3, MMP9, NLK, NOD2, SELE, SOCS3, TAB1, TAB2, TAB3, TNF, TNFAIP3, TRADD, TRAF1, TRAF2, TRAF3, TRAF5

Gene set: PMC7340521 F7
Study: PMC7340521
